Organism: Homo sapiens
Source: Probes & Drugs

Targets (10):
- MEN1 (menin 1): biochemical pActivity 4.78
- GFER (growth factor, augmenter of liver regeneration): biochemical pActivity 6.11
- NPSR1 (neuropeptide S receptor 1): biochemical pActivity 5.0
- CYP3A4 (cytochrome P450 family 3 subfamily A member 4): biochemical pActivity 4.6
- KMT2A (lysine methyltransferase 2A): biochemical pActivity 4.78
- FTL (ferritin light chain): biochemical pActivity 4.4
- POLB (DNA polymerase beta): biochemical pActivity 4.1
- RORC (RAR related orphan receptor C): biochemical pActivity 4.82
- HPGD (15-hydroxyprostaglandin dehydrogenase): biochemical pActivity 4.7
- MAPT (microtubule associated protein tau): biochemical pActivity 6.15

Compound: DIFFRACTAIC ACID
